Organism: Mus musculus
Source: Alliance of Genome Resources disease annotations
Evidence codes: IEA electronic annotation

Associated genes (1):
- Gss: implicated via orthology, IEA based on GSS (Hsa)

Disease: glutathione synthetase deficiency
An amino acid metabolic disorder characterized by the lack of glutathione production.
Identifier: DOID:0080699
Synonyms: deficiency of glutathione synthase; deficiency of glutathione synthetase; GSSD; INHERITED GLUTATHIONE SYNTHETASE DEFICIENCY; pyroglutamic acidemia; pyroglutamic aciduria
Parent terms: is a amino acid metabolic disorder
Child terms with annotated genes: glutathione synthetase deficiency with 5-oxoprolinuria (1); congenital nonspherocytic hemolytic anemia 6 (1)
